# ATF3-19796622

Organism: Mus musculus
Source: Enrichr library ESCAPE
Set type: gene sets from embryonic stem cell studies: binding targets, perturbation responses, interactions and screen hits
Resource: http://www.maayanlab.net/ESCAPE/

Up-regulated or higher (624):
1700016P03Rik, 1700019A02Rik, 1700022F17Rik, 1700042O10Rik, 1700048B10Rik, 1700100L14Rik, 1700108F19Rik, 2200002D01Rik, 2200002J24Rik, 2210008F06Rik, 2210016H18Rik, 2310065F04Rik, 2810459M11Rik, 4633402D09Rik, 4833412C05Rik, 4833422M21Rik, 4930426D05Rik, 4930447I22Rik, 4930448N21Rik, 4930506C21Rik, 4932412D23Rik, 4933412E12Rik, 5031410I06Rik, 5033426E14Rik, 5033430I15Rik,
6030442E23Rik, 9130008F23Rik, 9430078K24Rik, 9930014A18Rik, A130078K24Rik, A330023F24Rik, A330094K24Rik, Aadac, Aadat, Abcc12, ABP1, Acot10, Acot9, Acp7, Acsl5, Acta1, Acta2, Adam8, Adamts16, Adamts1, Adgrg1, Adh6a, Adipoq, Adora1, AF529169,
Afap1l2, Ahnak, Airn, Akap14, Akr1c18, Akr1c6, Alox8, Angpt2, Angptl3, Ank2, Ankrd34a, Ankrd66, Anxa1, Anxa3, Aqp8, Aqp9, Arhgap8, Arhgef3, Arl4aos, Arl4c, Arl6ip5, Arrdc5, Asb9, Ascl2, Atp1a4,
AW011956, B230344G16Rik, B930001P03Rik, B930082K07Rik, Baalc, Bace2, Baz1a, BC005764, BC017612, BC043934, BC049352, BC066135, Bex1, Bicdl2, Bmal2, Bmp8b, Bmper, Boc, Bok, Btla, C1qtnf2, C1qtnf9, Ca4, Cabp4, Cacna1g,
Cald1, Calml4, Camkv, Capg, Capn2, Card10, Casq1, Cav1, Cav2, Cbln4, Ccdc149, Ccl17, Ccn1, Ccr6, Cd276, Cda, Cdc42ep1, Cdc42ep5, Cdcp1, Cdh10, Cdh17, Cdh2, Cdk6, Cdkl1, Cdkn2a,
Cdx2, Cfap144, Cgn, Chdh, Chrdl2, Chrnb1, Chst15, Chtf8, Cimap3, Cimip3, Cited1, Cldn1, Cldn6, Cldn7, Clu, Cnn1, Cntn1, Cntn6, Cntnap2, Col25a1, Col26a1, Col5a2, Col7a1, Cops3, Cpa2,
Cpne5, Cryba1, Csrp1, Cthrc1, Ctla2a, Cubn, Cxcl10, Cxcl11, Cxcl16, Cyp2j13, Cyp2j5, Cyp3a13, Cyp4x1, Cysltr1, D230046O15Rik, D7Zem2, D930007N19Rik, D930032P07Rik, Dab2, Dcn, Ddc, Ddr1, Defb30, Defb42, Dhrs3,
Dkk1, Dleu7, Dlx1as, Dmkn, Dnai7, Dnmt3bos, Dok2, Dpp6, Dppa1, Dspp, Dtx4, Dusp14, Dusp29, Dusp5, Dync1i1, Edn1, Eef2k, Efemp1, Efna5, Egfr, Egln3, Elfn1, Epb41l5, Ephb1, Ereg,
Ermp1, Esm1, Etv2, Fam162b, Fam3d, Fam50b, Fancd2os, Fbxo16, Fbxo24, Fbxw16, Fgd2, Fgf18, Fgl2, Fhit, Fhl2, Fkbp10, Flnc, Flt1, Fnd3c2, Fndc1, Fndc3c1, Fndc4, Foxa2, Foxc1, Foxf2,
Foxq1, Frg2f8, Fst, Fthl17f, Fut4, Fxyd7, Gabra3, Gabrb3, Gabrr1, Galnt16, Gap43, Garem2, Gata6, Gatd3a, Gbp2, Gbp2b, Gbp3, Gcnt3, Gfra1, Ggta1, Ghr, Gli1, Glod5, Glt1d1, Gm11346,
Gm16489, Gm20556, Gm20558, Gm4793, Gm5577, Gm725, Gm7932, Gm973, Gm9927, Gna14, Gng13, Gpm6a, Gpr173, Gpx6, H60a, Has2os, Hbb-bh1, Hck, Herc6, Hesx1, Hivep2, Hkdc1, Hmga2, Hs6st2, Hsd11b2,
Hsh2d, Hspb2, Ict1os, Ier5, Ifi211, Ifi44, Igf2os, Igkv4-57, Igkv4-57-1, Igkv4-63, Igkv4-68, Igkv4-69, Il10, Il15ra, Il17b, Il20ra, Il24, Inppl1, Insc, Irs1, Itga3, Itgb8, Jazf1, Jhy, Jph4,
Kank4os, Kcnab2, Kcnf1, Kctd12b, Kif21a, Kis2, Klb, Krt18, Krt19, Krt7, Krt8, Krtdap, Kynu, Lamtor2, Lasp1, Lcat, Lctl, Ldhc, Ldlrad4, Lfng, Lgals2, Lgals7, Lhx4, Lhx9, Lilrb4a,
Loxl4, Lpp, Lratd2, Lrfn2, Lrrc4, Lrrc63, Lrrc8c, Lrrk1, Lrrk2, Lrrtm2, Lxn, Lypd6, Lypd6b, Lyzl4, Mab21l4, Macc1, Magea9, Mageb11, Mageb4, Magohb, Mal2, Mall, Maml2, Mark1, Marveld3,
Masp1, Mb21d2, Mbnl3, Mcmdc2, Mcoln3, Mdfi, Mdfic, Meox1, Metrn, Mettl24, Mfap3l, Mfsd12, Mgat3, Mindy4, Morrbid, Mpst, Mpzl2, Mroh2b, Mroh3, Ms4a4b, Ms4a4d, Msln, Mtmr11, Muc19, Myl3,
Myl9, Napsa, Ndp, Nefm, Neurog3, Nherf4, Nipal2, Nlrp14, Nlrp9b, Nme2, Nostrin, Nox4, Npm3, Nppb, Nrep, Nrp2, Nrxn1, Nsg2, Ntng1, Nuak1, Nxf3, Obox3, Obox6, ODZ3, Oog2,
Or10al2, Or14a258, Or14a260, Or2y10, Or4p8, Or56b2, Or5an1c, Or6c76b, Or7a41, Or8b3, Osm, P3h4, Palld, Parp8, Patj, Pcdh18, Pcolce, Pde11a, Pde1a, Pdgfc, Pdzd2, Pdzk1, Perp, Pgpep1l, Phactr1,
Phox2a, Pim1, Pirt, Piwil1, Pkib, Pla2g12b, Pla2g7, Plaat1, Plac1, Plac8, Plaur, Plb1, Plbd1, Pld1, Plekhs1, Plet1, Plin2, Pm20d2, Pnma8a, Podxl, Pof1b, Pou3f1, Pou3f3, Pou5f1, Pp2d1,
Ppp1r9b, Pramel13, Prdm6, Prlr, Prok2, Prr5l, Prss22, Prss23, Prss46, Prss8, Prtg, Psg19, Ptch1, Ptgs2, Pth1r, Ptprm, Pxdc1, Pzp2, Raly, Rapgef4, Rarres1, Rasl2-9, Rassf9, Rbfox1, Redrum,
Rerg, Rexo2, Rgn, Rhbdf1, Rhox2b, Ribc2, Rnf128, Rnf217, Rnf39, Rps2-ps5, Rrad, Runx2, Rxrg, S100a6, Saa2, Samd4, Scgn, Scn2b, Scn3a, Scrg1, Sema3c, Sema3e, Sema6a, Serpinb6b, Serpinb9b,
Serpinh1, Sertad4, Setbp1, Sfmbt2, Sh3rf2, Shisa3, Shroom2, Slamf9, Slc13a4, Slc14a1, Slc18b1, Slc27a2, Slc35d3, Slc35f1, Slc35f4, Slc35g2, Nat2, Slc47a1, Slc5a4a, Slc5a4b, Slc5a5, Slc5a7, Slc6a13, Slc6a14, Slco2a1,
Slfn4, Slitrk3, Smyd1, Soat1, Sorbs2, Sox17, Sox3, Sp8, Spaca3, Sparc, Sparcl1, Spats2l, Specc1, Spef1l, Spin2c, Spo11, Srgn, Ssty1, St8sia4, Stk26, Stmn4, Stx11, Susd4, Syne1, Synpo2l,
Sypl2, Syt13, Syt4, Sytl4, Taar7f, Tacstd2, Tagln, Tatdn2, Tceal5, Tceal7, Tcim, Tcpm1, Tead3, Tent5b, Tfec, Tgfb2, Thbs1, Thsd7a, Tic1, Ticam2, Timp4, Tmcc3, Tmem100, Tmem125, Tmem130,
Tmem184a, Tmem35a, Tmem45a, Tmem54, Tnfaip6, Tnfrsf12a, Tnnc2, Tns4, Toporsl, Tpbg, Tph1, Tph2, Trib1, Tril, Trim67, Trpt1, Tsga8, Tspan8, Tsx, Ttpa, Tulp1, Ube2ql1, Ube2u, Ugt2b38, Ulbp1,
Unc79, USP-PS, Vat1l, Vgll3, Vmn1r199, Vmn1r219, Vmn2r30, Vrtn, Vstm5, Vwa1, Vwa2, Wdr95, Wnt16, Wnt4, Wnt7a, Wt1, Xist, Xkr4, Zfp493, Zfp677, Zfp781a, Zfp819, Zfp973, Zfpm2

Down-regulated or lower (525):
Defb13, Adap2, Il4i1, Or1e17, Kit, Gcm2, Slc4a1, Isl2, D4Ertd681e, 1110036E04Rik, 4931432P07Rik, Insm1, RP23-433P19.11, 9130015A21Rik, Gm5820, Ica1l, 5031434O11Rik, Cyp2a4, Vmn1r46, Podxl2, Nppa, Foxc2, Pde4d, Gabrr3, Nudt18,
Eif1ad15, Laptm5, Zfp422-ps, Slc22a13b, Gm867, Ebf2, Igkv4-56, Crebrf, 1700109G15Rik, Krtap4-13, Il10ra, Ang, Or5k1, 1700001J03Rik, Prdm16, Msc, C130098C10Rik, 2210409E12Rik, Dach1, Or6c217, Nkx6-3, 1700029M20Rik, Defa5, Serpina5, Or6n2,
Dnah7a, Or2r3, Npy, Khdc1c, Gm12866, Cadps2, Casq2, Pdzd7, Snapc5, Cyp2f2, Nrarp, B230214O09Rik, Cfap45, 4930551E15Rik, Dlx5, 4933407I05Rik, Ap3m2, Pde8a, Hoxa7, Etohi7, BC026513, Gm7244, Gm5606, 2610027K06Rik, 1700016J18Rik,
Rhcg, Nr2f1, Heca, Inpp4b, Nfkbie, Ms4a20, BC031353, Fam170b, Hbq1a, Dst, Klhl29, Celf6, Mst1r, Vax2, Ren2, Bcl6, Slc6a3, Gm8978, Fabp3, Cyp2d26, Alppl2, Kcng3, Spns3, CYPT9, Ptprd,
4930426I24Rik, Gm5301, Ly6g6e, Cd300e, Duxf3, Hsd17b1, Rbm20, Cckbr, Zbtb44, Cpb1, A430033K04Rik, Ncmap, Asb10, AI854517, Tmem51os1, 1700001K23Rik, Klk1b26, Susd2, Hr, Crlf2, Lim2, Ryr3, Igkv1-131, Prap1, Irx2,
Cryge, Plekhg1, Gad1, Cytl1, Pdk4, Col11a1, Or12e10, Klhl24, 4930556M19Rik, D730003K21Rik, RP23-382C19.4, Tex24, Slc23a3, Zeb1, Or5m8, Fga, Or6c215, Ccer2, Ice2, Poln, Rarb, Esr1, Rnf133, Htra4, Cd163,
Atp2a3, S100g, Tpcn1, 4930429E23Rik, Acox2, Disp2, Klk1b1, Gpr137b-ps, Drc3, Snx29, Lhx2, Sirt1, Tex12, Apol7b, Pcdh15, Nmrk2, Islr2, 1700111E14Rik, Ppfia2, Pdhx, Flt4, Cntnap3, AI427809, C77484, Sts,
Naalad2, Rnf212, Ermap, Mansc4, Iqcf3, Ptprn, D630024D03Rik, Klk5, Adgrg4, Tcp11, Mras, E2f2, A2m, Ankrd33b, Cdh20, Mrln, Slc52a3, Arg2, Tnmd, Cfh, Sobp, Zfp784, Prkch, Abhd3, Plek,
Cd59a, Klk1b7-ps, 1700101C01Rik, Or1n2, Dmrt2, Duox2, Aqp3, Lrmda, Myom2, Or14j6, Pip4k2b, Pcdh8, Klk1b11, Tspyl5, Armc3, Ccser1, Hmx2, Slc6a1, A230055J12RIK, Vipr1, Pla2g2e, 6430571L13Rik, BC035947, Speer4b, Apbb1ip,
Kctd12, Ddit3, Aff2, Or2v1, 9630014M24Rik, Gzmn, Nupr1, B230362B09Rik, Ablim2, Vim, B930095M22Rik, Prl2c3, Dnah2os, Cd37, Serpina1c, Slc9a9, Dnah1, Dusp8, Nat8f2, Cux2, Armc9, Mdga1, Rad51ap2, Pram1, Cacna1s,
Lrrc15, Tpo, N4bp2l1, Clec4g, Msh5, Etnk2, Apbb3, 1700031C06Rik, Ptgdr, EG665756, Morn1, Strip2, Dusp18, Trim36, Uap1l1, Usp9y, Bcan, Zpbp2, Lrcol1, Brip1, Zdhhc14, Tmt1b, A730098A19Rik, Cyp3a41b, Pramel4,
GM5328, Hoxa9, Oas1d, Abcb5, Ceacam2, Ablim3, St8sia1, Pramel17, Thrb, Macrod2, 9330112F22Rik, Or5m5, Fabp1, Kcnt1, 1700112J05Rik, Ceacam1, Irf2bpl, Pmaip1, Tie1, Pou4f2, Or8g34, 1700008H02Rik, Rassf8, Gzmg, Dstyk,
Eci3, 1700034H15Rik, Foxj1, Becn2, Slc28a3, Myo6, Adcy10, Mastl, Col20a1, Gm7929, 4930599N23Rik, EG666692, GM257, 1700001F09Rik, Plxdc1, Satb2, Adrb1, Gata3un, Kctd19, Tas1r2, Adh1, Majin, Ly6g6d, Papss2, Ropn1,
Efcab11, Robo4, 9630013K17Rik, Scart1, Spesp1, Klk1b5, Or2z9, Cdc26, Tbx3, Kcnu1, Svet1, Lmcd1, Brdt, Rsph6a, 2810403G07Rik, Gabrq, Exoc4, Speer4cos, Ppil6, Limch1, 9530062K07Rik, Trim52, Or4k15b, Ctf2, Srgap1,
4930556J24Rik, Vmn1r212, Nr2e3, Dnah6, Gjb4, Dnah2, Tenm4, C77681, Ppard, Or51ab3, Ctsm, 4933428M09Rik, Vwf, Drc5, Isoc2a, Hey1, Extl1, H2bc22, Slc15a1, Zbtb46, Hsd17b6, 9330159M07Rik, Frem3, 2700012I20Rik, Psrs2,
Tacr2, Pcdhga3, GM1867, BC051019, Prss47, Mgll, Gucy1b1, BC002230, Afmid, Btnl1, Or10a5, Pde7b, Zfp704, Tfpi2, Creb3l3, Tle6, Rfx8, E130202H07Rik, Dyrk4, Tmem213, Il6ra, AU018829, Sec14l4, 1700003I16Rik, Hoatz,
Nr1i2, Gm16412, 6030407O03Rik, Rtbdn, BC049702, Klhl12, A330048O09Rik, Ulbp3, Isl1, Chrng, Or12e7, Slit2, Tex19.1, Unc13d, Krt27, Gm525, Vmn1r227, 2310057B04Rik, Adcy2, Glb1l2, Rnf227, Or52a20, Mymx, Fam131a, Igf2bp1,
Rtl1, Rel, Coxfa4l3, Ramp1, LOC330599, Erv3, Vmn2r4, Ms4a2, AW011738, Cplx2, Ccdc171, Mei1, 4930449E01Rik, Lce1g, C730014E05Rik, Herpud1, Ifna6, Sox21, Or8d1b, Arid5a, Sec16b, A630081D01Rik, Vmn1r222, Hoxc12, 5430440P10Rik,
Wfdc6a, Gnao1, Tlr5, Hoxc13, Aqp5, Or5b117, Usp17la, Zfand4, Gm94, Foxd1, Fgf1, Wdr17, Defb25, Ppp1r1b, A930007I19Rik, Htr5b, Slc16a7, C230035I16Rik, EG633089, Or1e1, Dusp16, Foxa1, Neat1, Cpt1a, Apon,
Pitx3, AB041803, Cldn34b4, Or51k7, Ube2dnl1, Plce1, Emp1, Vmn1r32, Mcpt-ps1, 5930430L01Rik, Or10al4, Gm5190, Marveld1, Cyb5r2, Ccna1, Bhmt2, Fam246a, Opn4, Btg1, H2-T13, Chrm3, C1qtnf5, Kdm6b, Dcaf12l1, Rax,
Klk15, Ano1, Srrm4os, Tbx4, Flvcr2, Or8b57, 3222401L13Rik, H4c12, Tbx3os1, Erg, Klk1b3, Lgr6, Oprk1, Gm6521, A130038J17Rik, Gckr, Cidea, Tnxb, Nebl, Or4p23, Hoxd11, Eif1a, Crhbp, Vash1, Frrs1l

Study: PMID:19796622
